Gene list: PMC7825356-8844261.f3.docx-144-STK24 STK24
Species: Homo sapiens
Database: Enrichr library Rummagene kinases
Study: PMC7825356
Set type: gene sets mined from supplementary tables of open-access papers
Resource: https://rummagene.com/

Genes (51):
ATP11A, F10, COL4A1, SPACA7, COL4A2, POGLUT2, SLC9D1, PROZ, TNFSF13B, CARS2, LAMP1, MCF2L, GGACT, RASA3, F7, LIG4, TM9SF2, ZIC2, TMEM255B, DOCK9, ATP4B, ITGBL1, ING1, TUBGCP3, ARHGEF7,
SOX1, ZIC5, PCCA, LRTM3, UBAC2, EFNB2, ANKRD10, GRTP1, ARGLU1, NAXD, TMTC4, TPP2, CFAP97D2, CDC16, BIVM, ABHD13, NALF1, CHAMP1, GAS6, PCID2, CUL4A, NALCN, FGF14, DCUN1D2, MYO16,
ADPRHL1
